# 20068076-SuppTable4

Organism: Homo sapiens
Source: Harmonizome dataset GeneSigDB Published Gene Signatures
Set type: PubMedID
Association: gene-PubMedID associations by PubMedID of publication reporting gene signature
Measurement: association by data aggregation

Genes (71):
MORC1, MIR122, MIR202, MIR191, MIR203A, MIR126, PEX16, FOXB1, BMX, MIR197, MIR216A, MIR181A1, OPRL1, PDE4DIP, ME2, TTC12, GRPEL1, CRKL, OLIG2, MIR212, MIR211, MRPS16, TM2D1, TRIO, MIR127,
USP19, OLFM1, SMPD1, CDKL3, NSMAF, TSPAN5, REPS1, SKIC8, SLC24A3, SAFB, MIR205, MDH2, MIR210, MIR107, VDAC2, MIR222, CYP27B1, MIR224, PPP3CC, DNAJC7, CNTNAP1, SYNE1, MIR214, HOXC8, TIMM17A,
RFXAP, TACSTD2, ALB, MIR215, PTH, MIR195, MIRLET7B, ACOX1, MRPS2, MIR217, PNPLA2, POFUT2, MIR219A1, MIR204, MIR192, MIR221, YRDC, MIR223, NUDT3, NUP188, MIR206

Study: PMID:20068076
Link: http://genesigdb.org/genesigdb/signaturedetail.jsp?signatureId=20068076-SuppTable4
